Gene list: anhidrosis
Species: Homo sapiens
Database: Harmonizome dataset HPO Gene-Disease Associations
Description: OMIM mapping confirmed by DO. [SN]. (Human Disease Ontology, DOID_11156)
Link: http://compbio.charite.de/hpoweb/showterm?id=HP:0000970
Set type: phenotype
Association: gene-phenotype associations by mapping disease genes to disease phenotypes
Measurement: association by data aggregation

Genes (13):
BCS1L EDA EDAR EDARADD ERCC6 ERCC8 FUCA1 NFKBIA NGF NTRK1 SPTLC2 TP63 WNK1
